Disease: pulmonary embolism and infarction
Species: Homo sapiens
Database: Rat Genome Database disease ontology annotations
Description: NECROSIS of lung tissue that is cause by the lack of OXYGEN or blood supply. The most common cause of pulmonary infarction is a blood clot in the lung.
Identifier: DOID:8516
Synonyms: Pulmonary Infarction
Parent terms: is a acute pulmonary heart disease; is a pulmonary embolism
Evidence codes: IAGP association of genotype and phenotype

Genes annotated directly (1):
- CFTR (CF transmembrane conductance regulator): IAGP from ClinVar PMID:10639207
